# rRNA metabolic process

Organism: Saccharomyces cerevisiae S288C
Source: Gene Ontology annotations
Aspect: biological process
Further genes annotated only to more specific terms: 423
Evidence codes: IEA electronic annotation; IMP mutant phenotype

The chemical reactions and pathways involving rRNA, ribosomal RNA, a structural constituent of ribosomes.

Genes annotated directly (4):
- CCM1 (Ccm1p): involved in, IMP PMID:20124025
- KRE33 (ribosome biosynthesis protein KRE33): involved in, IEA
- RRP43 (exosome non-catalytic core subunit RRP43): involved in, IMP PMID:12364597
- URB2 (ribosome biogenesis protein URB2): involved in, IMP PMID:15242642

Identifier: GO:0016072
Synonyms: rRNA metabolism
Parent terms: is a RNA metabolic process
Child terms with annotated genes: rRNA processing (363); rRNA transcription (49); rRNA catabolic process (28)
